Hyperparathyroidism familial primary
Homo sapiens, Enrichr library Rare Diseases GeneRIF Gene Lists

Set type: genes associated with a disease
Resource: https://www.ncbi.nlm.nih.gov/gene/about-generif

Genes (15):
CLDN16, GHRH, CDKN1B, AIP, GNA11, RET, CASR, TRPM6, AP2S1, CDC73, PTH, MEN1, SLC12A1, GCM2, SDHAF2
